Organism: Homo sapiens
Source: Harmonizome dataset GAD Gene-Disease Associations
Set type: disease
Association: gene-disease associations curated from genetic association studies
Measurement: genetic association by data aggregation from genome-wide association and other genetic association studies

Genes (19):
- IL13 (interleukin 13)
- HLA-B (major histocompatibility complex, class I, B)
- HLA-A (major histocompatibility complex, class I, A)
- IFNG (interferon gamma)
- CD36 (CD36 molecule (CD36 blood group))
- HLA-DQB1 (major histocompatibility complex, class II, DQ beta 1)
- G6PD (glucose-6-phosphate dehydrogenase)
- IL1RN (interleukin 1 receptor antagonist)
- HLA-DPB1 (major histocompatibility complex, class II, DP beta 1)
- CYP2C8 (cytochrome P450 family 2 subfamily C member 8)
- HLA-DRB1 (major histocompatibility complex, class II, DR beta 1)
- HBA1 (hemoglobin subunit alpha 1)
- FCGR2A (Fc gamma receptor IIa)
- HP (haptoglobin)
- IL4 (interleukin 4)
- HLA-C (major histocompatibility complex, class I, C)
- IL3 (interleukin 3)
- NOS2 (nitric oxide synthase 2)
- TNF (tumor necrosis factor)

Gene set: malaria, plasmodium falciparum
disease cluster belonging to disease group infection (Genetic Association Database)
